Organism: Homo sapiens
Source: Harmonizome dataset PFOCR Pathway Figure Associations 2023
Set type: pathway

Genes (7):
ACAT2 CYP17A1 FDFT1 HMGCS1 HSD3B1 FDPS ACAT1

Gene list: PMC2772137__F4
Temporal Profiling of Rat Transcriptomes in Retinol-Replenished Vitamin A-Deficient Testis (Pathway Figure Optical Character Recognition, )
Study: PMC2772137
Link: https://pfocr.wikipathways.org/figures/PMC2772137__F4.html
